Gene list: triclosan
Species: Homo sapiens
Database: Harmonizome dataset GeneRIF Biological Term Annotations
Description: An aromatic ether that is phenol which is substituted at C-5 by a chloro group and at C-2 by a 2,4-dichlorophenoxy group. It is widely used as a preservative and antimicrobial agent in personal care products such as soaps, skin creams, toothpaste and deodorants as well as in household items such as plastic chopping boards, sports equipment and shoes. (Chemical Entities of Biological Interest Ontology, CHEBI_164200)
Set type: biological term
Association: gene-biological term associations from literature-supported statements describing functions of genes
Measurement: association by literature curation

Genes (2):
FASN, PPARA
